Organism: Saccharomyces cerevisiae S288C
Source: Alliance of Genome Resources disease annotations
Evidence codes: IEA electronic annotation

Associated genes (1):
- CCT5 (chaperonin-containing T-complex subunit CCT5): implicated via orthology, IEA based on CCT5 (Hsa)

Disease: autosomal recessive sensory neuropathy with spastic paraplegia
A hereditary sensory and autonomic neuropathy that has material basis in homozygous mutation in the CCT5 gene on chromosome 5p15.2.
Identifier: DOID:0061188
Synonyms: CCT5-RELATED DISORDER; HEREDITARY SENSORY AND AUTONOMIC NEUROPATHY WITH SPASTIC PARAPLEGIA
Parent terms: is a hereditary sensory and autonomic neuropathy; is a autosomal recessive disease; is a motor peripheral neuropathy
